Organism: Danio rerio
Source: FishEnrichr library Phenotype GeneRIF
Set type: genes linked to the term through PubMed papers that mention both

Genes (11):
- itga8 (integrin subunit alpha 8)
- and2 (actinodin2)
- foxc1a (forkhead box C1a)
- dlx5a (distal-less homeobox 5a)
- pax9 (paired box 9)
- fras1 (Fraser extracellular matrix complex subunit 1)
- dlx6a (distal-less homeobox 6a)
- pax1b (paired box 1b)
- wls (Wnt ligand secretion mediator)
- tbx5a (T-box transcription factor 5a)
- and1 (actinodin1)

Set: paired fin
